Organism: Homo sapiens
Source: Harmonizome dataset GeneSigDB Published Gene Signatures
Set type: PubMedID
Association: gene-PubMedID associations by PubMedID of publication reporting gene signature
Measurement: association by data aggregation

Genes (16):
AFTPH, AKAP9, BACH2, CD79B, CFLAR, CTCF, ERCC6, FMO1, GBF1, IGF2BP3, MCTS2, MS4A1, RPS4Y2, SCAF11, SMC6, TGIF2

Set: 17875932-TableS3
Study: PMID:17875932
Link: http://genesigdb.org/genesigdb/signaturedetail.jsp?signatureId=17875932-TableS3
